Gene list: NCI-H1048
Species: Homo sapiens
Database: Harmonizome dataset Klijn et al., Nat. Biotechnol., 2015 Cell Line Gene CNV Profiles
Description: disease: carcinoma; small cell lung cancer (lung primary) (Cell Line Ontology, CLO_0007979)
Set type: cell line
Association: gene-cell line associations by copy number variation of gene across cell lines
Measurement: copy number variation by microarray

High copy number (1048):
PSG8, LOC100289650, PSG10P, FLJ23867, QSOX1, TNR, PSG3, LHX4, SPINK13, SPINK6, SPINK5, SPINK14, C5orf46, SCGB3A2, CYP4F12, FAM25HP, PPIAL4A, NBPF8, LOC730257, LINC00623, SRGAP2B, RUMY4, PPIAL4G, PLXNA2, CNTN2,
OBSCN, CSRP1, H3-4, TRIM11, MIR29C, TRIM17, MIR29B2, NFASC, SEC16B, TMEM81, PFN1P2, IBA57, MIR1231, FZD9, GUK1, GJC2, TRIM50, FKBP6, NAV1, LRRN2, IPO9, RPS10P7, UTP25, RHOU, SHISA4,
RNF187, KIF26B, PHLDA3, MIR3620, C1orf35, MRPL55, ARF1, ASTN1, ANTXRL, TNNI1, RBBP5, LOC148696, KIF21B, LMOD1, LOC100506571, H2BC26, H2AC25, MIR4666A, GALNT2, DUSP5P1, BAZ1B, GTF2IRD1, MIR488, BTG2-DT, OPTC,
BTG2, LAD1, PRELP, TNNT2, SERTAD4-AS1, SERTAD4, PKP1, PIK3C2B, WNT3A, DNAJC30, BUD23, RNA5S9, RNA5S8, RNA5S4, RNA5S7, RNA5S6, RNA5S1, RNA5S3, RNA5S2, RNA5S5, RNA5S11, RNA5S10, RNA5S13, RNA5S12, RNA5S15,
RNA5S14, RNA5S17, RNA5S16, STX1A, LOC653513, RASSF5, PAPPA2, TMEM270, TBL2, BCL7B, BTNL10P, DSTYK, RFC2, LINC01353, INAVA, GREM2, LAT2, MIR590, PIGR, CACNA1S, MIR4284, CLIP2, FMOD, ETNK2, FCMR,
CLDN4, METTL27, CHIT1, KISS1, REN, GOLT1A, MDM4, LINC00628, CD34, URB2, TAF5L, IL24, TMEM9, CLDN3, ABHD11, MLXIPL, HHAT, PPFIA4, MYOG, SLC26A9, EIF4H, RUMY1, PLEKHA6, PPP1R15B, CTSE,
TMCC2, BRINP2, RHEX, PROX1-AS1, SYT2, BICDL3P, CACNA1E, FCAMR, AVPR1B, SMYD3, TSNAX-DISC1, PROX1, RNPEP, NUAK2, G0S2, MYBPH, ADORA1, CHI3L1, VPS37D, LINC00538, CAMK1G, RGS8, LOC100509303, TMEM183A, ELF3,
PGBD5, MIR5191, LOC100505650, DISC1, INTS7, DISC2, C1orf74, ABCB10, NUP133, TIMM17A, TLR5, LOC284648, CYB5R1, LAMB3, MIR4260, IRF6, TRAF3IP3, PPP1R12B, EIF2D, BATF3, C1orf116, IKBKE, KDM5B, C1orf115, MTARC2,
ZNF648, PARP1, IL20, DTL, IKBKE-AS1, RPL21P28, SLC45A3, PCAT6, MGAT4EP, KCNH1, LOC284581, LOC148709, GNPAT, SLC41A1, PM20D1, LOC728728, GLUL, TEDDM1, LINC00272, RGSL1, ELK4, UBE2T, MAPKAPK2, KLHDC8A, ESRRG,
RAB29, LINC00260, ELN, SNORA77, COP1, NUCKS1, IGFN1, RGS16, ADIPOR1, NLRP3, RD3, PSEN2, GARIN4, MIR3122, RNASEL, MIR5008, WNT9A, SNAP47, SOX13, GPR137B, JMJD4, LOC100130093, FSAF1, DYRK3, CENPF,
MIR205HG, EXOC8, CD46, ABHD17AP3, ZNF672, ZNF692, SUSD4, SPRTN, VASH2, MIR205, LAX1, MTARC1, NPL, MIR1182, FAM89A, IL10, ACTA1, LIMK1, MIR3124, C1orf198, HSD11B1, COQ8A, NENF, PRSS38, HMCN1,
SH3BP5L, ATF3, TRIM67, FMN2, ZBED6, LOC100506354, PTPN14, IL19, KLHL12, OR2B11, ZC3H11A, GPR25, RPS6KC1, RABIF, MARK1, SYT14, TTC13, USH2A, ATP2B4, ANGEL2, HLX, SIPA1L2, SMYD2, CAPN9, DHX9,
AGT, ARV1, H3-3A, IER5, TMEM63A, STUM, EGLN1, TNN, LGR6, SLC60A1, LPGAT1, RCOR3, NVL, LINC00303, LEMD1, LEMD1-AS1, CEP170, GPATCH2, CNIH4, SDCCAG8, YOD1, RALGPS2, LOC644277, ANGPTL1, LEFTY1,
WDR26, LINC01347, MIR4742, MR1, OR2W5, RAB4A, ITPKB, ITPKB-IT1, CCDC185, NSL1, KIAA0040, SCARNA3, LINC00582, CCSAP, SNRPE, DRC8, MIR320B2, ACTN2, PCNX2, TRAF5, CAPN2, NTPCR, SHCBP1L, LOC149373, SPHAR,
MRPS14, GCSAML-AS1, TTTY2, TTTY1, TTTY8, TTTY7B, TTTY21, TTTY22, PACC1, LINC00467, LGALS8, LOC100132078, RYR2, NEK2, OR2C3, LEFTY2, PYCR2, HEATR1, MTR, MIR135B, MAP10, HNRNPU, CAPN8, AKT3, SDE2,
PGBD2, CACYBP, SLC30A1, AURKAP1, PPP2R5A, COX20, OR2L5, OR2L1P, OR2L13, GBA1, COG2, CDC42BPA, ZNF847P, TSPY8, TSPY1, TSPY4, TSPY3, FAM197Y2, FAM197Y1, FAM197Y5, FAM197Y8, TSPY10, RBMY1A3P, FAM197Y3, FAM197Y6,
FAM197Y4, TTTY20, RBMY3AP, FAM197Y7, MIR4677, ZBTB18, SNRPD2P2, TSNAX, CAMSAP2, SNORA16B, LAMC2, TP53BP2, ZNF678, STX6, CR1L, LOC339529, C1orf21, FAM163A, ENTREP3, SCAMP3, CNIH3, CLK2, LINC01699, MIR1537, LIN9,
LOC440742, ACBD3, GPR37L1, LOC284578, CLEC20A, PKLR, HCN3, LOC100130331, TGFB2, KCTD3, PTPN7, FDPS, RUSC1-AS1, EPHX1, ZP4, CHRM3, CR1, TGFB2-AS1, SPATA17, PFKFB2, LGALS8-AS1, OR2T1, OR2L3, OR2L2, RGL1,
ACBD6, RABGAP1L, RAB3GAP2, SEC22B, TEX35, NID1, LYST, LHX4-AS1, ARL8A, PTPRVP, MIXL1, NMNAT2, MIR3121, MTX1, GBA1LP, LOC100510710, C1orf220, HHIPL2, OR2M1P, SMG7-AS1, PPIAL4C, LINC00869, FAM231D, LOC642441, THBS3,
IVNS1ABP, PEA15, OR2T6, NR5A2, MIR3658, C4BPA, DEGS1, ZNF496, TATDN3, BROX, AIDA, NCF2, KIAA1614, FAM177B, OR2AK2, XPR1, CASQ1, CR2, PLD5, LINC02817, MIR92B, MUC1, DDX59, SMG7, RGS2,
UCK2, LAMC1, NCSTN, OR2G6, ARPC5, LYPD8, GS1-279B7.1, OR2T5, KCNK2, PRG4, ZNF670-ZNF695, DCAF8, MROH9, C4BPB, APOBEC4, OR2T11, NHLH1, OR2M5, CHRM3-AS2, EDARADD, MIR4428, TNFSF18, CRB1, SPATA45, MIR664A,
SNORA36B, SLC35F3, DENND1B, MIA3, LOC441124, OR14I1, ZNF695, CD55, FLVCR1-DT, AHCTF1, FLVCR1, MEX3A, RNF2, RRP15, ERO1B, OR2T2, COPA, FAM20B, NUDT4B, NOTCH2NLA, OR2T10, SUMO1P3, KCNT2, TRIM46, OR2T34,
PBX1, MIR921, MIR4753, B3GALNT2, ARID4B, RC3H1, LOC100287049, PEX19, EDEM3, POU2AF1, OR2T3, LOC388692, LOC645262, LOC100293748, LMNA, SEMA4A, OR2T8, SLC25A44, GGPS1, COLGALT2, SWT1, TPR, PTGS2, TOR3A, IQGAP3,
FCGR1CP, TBCE, NBPF10, TNFSF4, LINC00210, LBR, TRMT1L, RASAL2, LOC100506929, METTL13, GPA33, CDK18, ZNF669, LINC02897, LOC100287497, LOC730102, MPZL1, RASAL2-AS1, RBM34, OR6F1, DNAH14, TTC24, NDUFS2, ADAMTS4, OR2T4,
ENAH, ADCY10, ZNF670, SERPINC1, NAXE, KIF14, OR2L8, UCHL5, DNM3, GLRX2, RO60, UBQLN4, ABL2, FAM78B, FMO3, LAMTOR2, HAPLN2, GPR161, GPR52, GPATCH4, TSEN15, RAB25, RGS7, FCER1G, ZNF281,
IARS2, TOR1AIP2, LINC00862, APOA2, RGS1, MIR5187, OR2T29, DUSP10, RPS7P5, RCSD1, MIR215, MIR194-1, FBXO28, PRRX1, OR1C1, TIPRL, BCAN, TOMM20, CDC73, OR14A16, DESI2, PMF1, TOMM40L, NTRK1, B4GALT3,
BPNT1, PRDX6, VANGL2, INSRR, MIR1278, STYXL2, ATP1A2, KCNJ10, MAEL, MGST3, B3GALT2, LOC100127910, EPRS1, OR2M2, ZBTB37, SNORD47, SNORD81, SNORD80, SNORD79, GAS5-AS1, SNORD44, GAS5, SNORD77, SNORD74, SNORD75,
SNORD78, SNORD76, PMF1-BGLAP, ILDR2, ATP1A4, CEP350, LOC100506023, LOC100505795, WDR64, NES, MAP3K21, MIR4426, SNORA14B, PEAR1, OR14C36, IGSF8, KCNJ9, TAF1A-AS1, MIR4424, MIR4735, OR2M3, SPMIP3, TOR1AIP1, GCSAML, DISP1,
TDRD5, CFH, GNG4, SCYL3, TAF1A, MAP1LC3C, MRPL24, SH2D2A, BRINP3, OR2W3, MEF2D, ODR4, TRIM58, PDC, RNVU1-18, CATSPERE, FIRRM, HDGF, OCLM, PRRC2C, DPT, ATP6V1G3, RGS13, IRF2BP2, LINC00626,
LINC01139, SFT2D2, USP21, PPOX, LINC01354, LOC400794, UFC1, CRABP2, BGLAP, KCNK1, CYCSP52, ETV3, KRTCAP2, LRRC52, SOAT1, DARS2, PRCC, MIR199A2, MIR214, DNM3OS, MIR3120, OR2M7, FMO6P, ZBTB41, PAQR6,
MIR4427, FASLG, CHML, TMEM79, GLMP, OR2T35, OPN3, SMG5, LINC01341, SUCO, MIR1295A, MIR1295B, LHX9, H3C13, H3C14, H4C14, H2AC18, LYPLAL1, METTL25B, OR11L1, LYPLAL1-AS1, ETV3L, DPM3, MYOC, LRRC71,
MIR181B1, MIR181A1, TBL1XR1, KMO, OR13G1, LOC645166, ISG20L2, SSR2, LOC100147773, LINC01132, TMCO1, POU2F1, OR2M4, NR1I3, SLC50A1, TSACC, CCT3, VHLL, LINC00184, OR2T27, XCL1, CD247, RXRG, LOC100128751, AXDND1,
NPHS2, H2BC18, NIT1, DEDD, METTL18, FCGR1A, SCCPDH, ANKRD36BP1, XCL2, TADA1, ARHGEF2, ADSS2, NIBAN1, VAMP4, ASPM, FMO1, PBXIP1, PYGO2, SHC1, CKS1B, MIR4258, MIR9-1HG, SRP9, MIR765, CFAP126,
KLHDC9, LMX1A, CNST, NEK7, KIFAP3, MIR9-1, MIR181A1HG, CFHR5, H2BC21, H2AC21, H2AC20, PMVK, ARHGEF11, LINC02961, RXFP4, OR2T12, H2BC20P, H3C15, H4C15, H2AC19, MIR557, KIF28P, LINC01208, DUSP23, CFHR3,
NECTIN4, FCRL6, PLA2G4A, PFDN2, OR2T33, BOLA1, SV2A, POGK, MTMR11, SF3B4, C1orf53, LENEP, FLAD1, TAGLN2, IGSF9, SLC30A10, LOC100505918, SLC9C2, OR2G3, NTMT2, MIR3119-1, MIR3119-2, F13B, OR2G2, FMO2,
GORAB, SNHG28, EFNA1, FMO9P, PTPRC, TBX19, LINC01014, CFAP45, ZNF124, CREG1, SLAMF8, SLAMF6, SLAMF9, CD1A, LOC440700, VSIG8, CFHR1, FH, C1orf105, HSD17B7, MIR3123, ACKR1, NBPF15, CD1C, PIGM,
FMO4, SELL, SELE, CCNQP1, TOP1P1, PPIAL4E, PPIAL4F, FLJ37786, SLAMF7, ZBTB7B, CENPL, EXO1, ALDH9A1, PIGC, LY9, MIR3916, MIR4671, DCST2, ARHGAP30, CFHR2, AIM2, CADM3-AS1, PCP4L1, LINC01142, CADM3,
DCST1, KLHL20, LOC100505666, CD1E, OR10T2, FLG, ADAM15, CD1B, LINC01133, IFI16, ANKRD45, DDR2, SELP, OR10J1, EFNA3, LOC100505991, RHBG, F11R, USF1, LINC00578, LOC730159, TSTD1, KHDC4, LOC646268, SDHC,
OLFML2B, OTUD7B, SNORA80E, SCARNA4, OR6K2, CD244, CD84, EFNA4, SPTA1, RIT1, ITLN2, SYT11, UBE2Q1, MPZ, FCER1A, OR10J3, SLAMF1, OR6K3, CHRNB2, KIRREL1-IT1, ADAR, KIRREL1, CD1D, ITLN1, OR6K6,
OR10K2, TFB2M, CFHR4, PYHIN1, VN1R5, NOS1AP, CD48, OR6N1, RGS18, PPIAL4D, S100A4, S100A3, S100A2, S100A5, RGS21, LOC255654, COA6, HJV, OR6P1, OR10X1, OR10Z1, OR6Y1, LOC440704, S100A6, OR10K1,
TARBP1, OR10R2, FCRLB, FCRL5, OR6N2, DAP3, UAP1, CD5L, TDRD10, FCRL1, FCRLA, YY1AP1, F5, OR10J5, S100A16, NBPF14, ATF6, CCDC181, GON4L, MSTO2P, MNDA, BLZF1, MIR4654, MSTO1, DUSP12,
POLR3GL, FCRL2, APCS, TXNIP, ANKRD34A, FCGR2B, S100A7P3, SHE, S100A14, S100A7A, S100A8, SLC19A2, S100A13, S100A1, FCGR2A, FCRL4, S100A7, RGS5, SH2D1B, CHTOP, SNAPIN, ILF2, S100A12

Low copy number (545):
KNOP1, TMEM186, VPS35L, TMEM114, EMP2, USP7, DNAH3, GDE1, CLEC19A, SEC14L5, TNFRSF17, ZC3H7A, HAPSTR1, TMC7, COQ7, ALG1, NAGPA-AS1, C16orf89, NAGPA, NMRAL1, DNAJA3, HMOX2, LYRM1, BCAR4, RSL1D1,
GSPT1, CRAMP1, JPT2, UMOD, ACSM2A, ACSM5, PDILT, GP2, ACSM2B, GRIN2A, CCP110, ACSM1, LDAF1, DCUN1D3, ERI2, LOC81691, ACSM3, THUMPD1, MIR3180-3, ABCC6P1, NOMO2, MIR3179-3, CRYM, RPS15A, ANKS4B,
SYT17, ATF7IP2, MAPK8IP3, ITPRIPL2, XYLT1, EEF2KMT, IQCK, GPR139, NUBP1, TMC5, CEMP1, MIR3178, PDPK1, ATP6V0C, AMDHD2, ARL6IP1, PRSS27, KCTD5, ERVK13-1, NTHL1, RNF151, SNORA78, SNHG9, TBL3, NDUFB10,
RPS2, NHERF2, SNORA64, NPW, SNORA10, ABCA15P, GPRC5B, MSRB1, RPL3L, TXNDC11, CORO7, CORO7-PAM16, ABCC6P2, PDXDC1, LOC100652777, NPIPA2, NPIPA3, PLA2G10, MIR1972-2, MIR1972-1, NTAN1, ABCC1, BFAR, NOMO1, MIR3670-2,
RRN3, MIR3180-4, MIR3670-1, LOC100288162, MIR3179-1, NPIPA1, MIR3180-1, MIR484, MARF1, BMERB1, ERCC4, NDE1, NPIPA5, CPPED1, PMM2, VASN, CDR2, POLR3E, ZNF598, TVP23A, VWA3A, EEF2K, CARHSP1, MOSMO, PDZD9,
UQCRC2, MRPS34, NME3, IGFALS, NUBP2, SPSB3, EME2, PPL, MYH11, LOC100129781, HAGH, ABAT, FAHD1, MEIOB, MIR365A, MIR193B, NOMO3, SHISA9, CCNF, UBN1, ABCA17P, MRTFB, ABCC6, CDIP1, CLEC16A,
GLYR1, ROGDI, SMIM22, SEPTIN12, LOC100505564, DEXI, RBFOX1, ZNF500, PARN, PAM16, MIR4718, ABCA3, ZP2, C16orf96, SRL, UBALD1, CHD9, TBC1D24, NPIPB3, SNX29P1, LOC100190986, SMG1P3, MIR3680-1, MIR3680-2, NTN3,
TEDC2, SMG1, LINC00254, GLIS2, MIR3177, RNPS1, MIR4516, MIR3180-5, MLST8, MIR940, MIR4717, MIR3677, CASKIN1, SNN, PDPR, E4F1, ZFHX3, SMPD3, ECI1, DNASE1L2, TRAF7, RAB26, SNORD60, SNHG19, GFER,
SYNGR3, NOXO1, CIITA, PGP, BRICD5, LOC400499, LITAF, TNP2, SOCS1, PRM3, PRM2, RMI2, PRM1, MIR548H2, TFAP4, LOC100507501, LOC388210, CLEC18A, TAT, LOC100132529, CHST4, PDXDC2P, ZNF19, PRSS22, PRSS30P,
IFT140, DNAAF8, MPV17L, CLEC18C, FLYWCH2, TSC2, NPIPB4, PKD1, SMG1P7, MIR1225, HS3ST6, SLC7A5P2, FBXL9P, TMEM208, FHOD1, SLC9A5, PKD1P1, MIR3180-2, MIR3179-2, LOC399491, HCCAT5, SLC7A6, SLC7A6OS, EXOSC6, TMEM204,
EDC4, NRN1L, NUTF2, PSKH1, PLEKHG4, GFOD2, AARS1, KLHL36, ACD, CARMIL2, ENKD1, C16orf86, PARD6A, LMF1, MGRN1, PLA2G15, ADCY9, OTOA, RRN3P1, ZNF205-AS1, ZNF205, ZNF213, ZNF213-AS1, CASP16P, LOC652276,
IGSF6, METTL9, FCSK, LOC100506083, DDX19A, DDX19B, RNU6-23P, ST3GAL2, COG4, RANBP10, LOC100506172, PRMT7, ANKS3, ESRP2, DUS2, NUDT16L1, CTRL, PSMB10, DPEP3, LCAT, SLC12A4, DPEP2, DDX28, SF3B3, SNORD111,
SNORD111B, KCTD19, CEP20, MT1H, MT1G, MT1F, MT1B, MT1JP, MT1DP, MT1A, MT1M, E2F4, MIR328, ELMO3, MATCAP1, NOL3, EXOC3L1, HSF4, FBXL8, THAP11, CENPT, TSNAXIP1, MT1IP, SRRM2-AS1, GNPTG,
TSR3, BAIAP3, CREBBP, FLJ42627, LOC100505942, MEFV, AGRP, ZNF200, OR1F1, OR1F2P, PTX4, TELO2, RIPOR1, CLCN7, MON1B, LINC00921, NOB1, NQO1, IFT38, C16orf90, NLRC3, NAA60, MMP2, FLYWCH1, BCAR1,
ZNF597, TRADD, FENDRR, MIR1538, LINC00917, CYB5B, CES1, SNTB2, MEAK7, ZFP90, CES2, CIAO2B, RRAD, CES3, CDH16, CES4A, CES5A, MT1X, PDP2, FOXF1, MT1E, MT4, MT2A, MT3, MT1L,
PKD1L3, B3GNT9, ZNF263, PHAF1, PDF, VPS4A, COG8, MARVELD3, NIP7, TMED6, TERF2, PHLPP2, PSME3IP1, CCL17, CCDC102A, LOC400553, UQCC4, UNKL, CCDC154, GINS2, ADGRG5, KATNB1, SYCE1L, SLX4, CA7,
UTP4, UBE2I, TRAP1, CNGB1, NDRG4, GSE1, DNASE1, CMTM4, FBXO31, CTCF, NFATC3, CBFB, ZNF821, IST1, ATXN1L, LOC388282, KIFC3, CX3CL1, CCL22, LOC100129617, CTRB2, CTRB1, AP1G1, LINC00920, C16orf95,
SNORA70D, POLR2C, CIAPIN1, COQ9, DOK4, PSMD7, CLEC18B, LOC283922, NPIPB15, AMFR, SNORD71, CHST6, CHST5, TMEM231, BEAN1, TK2, ZNF423, TANGO6, DNAAF1, RSPRY1, NUP93, MIR138-2, SLC12A3, HAS3, CHTF8,
GNAO1-AS1, MBTPS1, CMTM2, CKLF, CKLF-CMTM1, CMTM1, NAE1, SPMIP8, USB1, MMP15, ZNF319, GABARAPL2, CLMB, GINS3, CMTM3, LOC283856, ARL2BP, BANP, FOXC2, FOXL1, FLJ30679, MTHFSD, CACNA1H, LINC01082, ZDHHC7,
TPSB2, TPSG1, TPSAB1, C1QTNF8, ANKRD26P1, CETP, HERPUD1, COX4I1, EMC8, USP10, MIR1910, CFAP20, FA2H, CA5A, PLLP, ZSCAN32, OR2C1, ZNF174, MTRNR2L4, ZNF75A, TIGD7, KLHDC4, DYNC1LI2, SETD6, TERB1,
SOX8, HSDL1, LOC100653057, ZNF778, ADAT1, N4BP1, SLC38A7, C16orf78, CDH1, KIAA0513, SDR42E1, ABCC11, KARS1, SSTR5, HSD17B2, SSTR5-AS1, BBS2, TAF1C, CFAP263, PRSS54, CFDP1, GOT2, ADAD2, IRX6, NUDT21,
OGFOD1, WDR24, FBXL16, GS52, METRN, ADAMTS18, LINC00922, PRR25, LOC100507534, TPSD1, LPCAT2, CDH3, LOC146513, CSNK2A2, LOC400548, TMEM170A, CDH11, ZFP1, CMTR2, ZNRF1
